Gene set: p21
Species: Homo sapiens
Database: Harmonizome dataset Phosphosite Textmining Biological Term Annotations
Set type: biological term
Association: protein-biological term associations by occurrence of biological term in abstracts of publications describing phosphosite on protein
Measurement: association by text-mining

Genes (92):
- AATF (apoptosis antagonizing transcription factor)
- ABL1 (ABL proto-oncogene 1, non-receptor tyrosine kinase)
- AKT1 (AKT serine/threonine kinase 1)
- ANKRD17 (ankyrin repeat domain 17)
- AR (androgen receptor)
- ATM (ATM serine/threonine kinase)
- ATR (ATR checkpoint kinase)
- BANP (BTG3 associated nuclear protein)
- BCL2 (BCL2 apoptosis regulator)
- BRCA1 (BRCA1 DNA repair associated)
- CAV1 (caveolin 1)
- CD200R1 (CD200 receptor 1)
- CDC25C (cell division cycle 25C)
- CDH5 (cadherin 5)
- CDK1 (cyclin dependent kinase 1)
- CDK16 (cyclin dependent kinase 16)
- CDK2 (cyclin dependent kinase 2)
- CDK4 (cyclin dependent kinase 4)
- CDK5 (cyclin dependent kinase 5)
- CDK6 (cyclin dependent kinase 6)
- CDKN1A (cyclin dependent kinase inhibitor 1A)
- CDKN1B (cyclin dependent kinase inhibitor 1B)
- CDKN1C (cyclin dependent kinase inhibitor 1C)
- CDT1 (chromatin licensing and DNA replication factor 1)
- CEBPB (CCAAT enhancer binding protein beta)
- CELF1 (CUGBP Elav-like family member 1)
- CFL1 (cofilin 1)
- CHEK1 (checkpoint kinase 1)
- CHEK2 (checkpoint kinase 2)
- CREB1 (cAMP responsive element binding protein 1)
- CRYAB (crystallin alpha B)
- CTNNB1 (catenin beta 1)
- DTL (denticleless E3 ubiquitin protein ligase adapter)
- EGFR (epidermal growth factor receptor)
- GJA1 (gap junction protein alpha 1)
- GSK3A (glycogen synthase kinase 3 alpha)
- GSK3B (glycogen synthase kinase 3 beta)
- H2AX (H2A.X variant histone)
- H3C1 (H3 clustered histone 1)
- HRAS (HRas proto-oncogene, GTPase)
- ID2 (inhibitor of DNA binding 2)
- JUN (Jun proto-oncogene, AP-1 transcription factor subunit)
- KAT6A (lysine acetyltransferase 6A)
- LATS2 (large tumor suppressor kinase 2)
- LIMK1 (LIM domain kinase 1)
- MAFA (MAF bZIP transcription factor A)
- MAP3K5 (mitogen-activated protein kinase kinase kinase 5)
- MAPK1 (mitogen-activated protein kinase 1)
- MAPK14 (mitogen-activated protein kinase 14)
- MAPK3 (mitogen-activated protein kinase 3)
- MAPK8 (mitogen-activated protein kinase 8)
- MAX (MYC associated transcriptional regulator X)
- MDM2 (MDM2 proto-oncogene)
- MITF (melanocyte inducing transcription factor)
- MYC (MYC proto-oncogene, bHLH transcription factor)
- MYOD1 (myogenic differentiation 1)
- NBN (nibrin)
- NF2 (NF2, moesin-ezrin-radixin like (MERLIN) tumor suppressor)
- PAK1 (p21 (RAC1) activated kinase 1)
- PAK2 (p21 (RAC1) activated kinase 2)
- PECAM1 (platelet and endothelial cell adhesion molecule 1)
- PGR (progesterone receptor)
- PHF20 (PHD finger protein 20)
- PIK3R1 (phosphoinositide-3-kinase regulatory subunit 1)
- PLD2 (phospholipase D2)
- PML (PML nuclear body scaffold)
- POLR2A (RNA polymerase II subunit A)
- PRL (prolactin)
- PTEN (phosphatase and tensin homolog)
- PTK2 (protein tyrosine kinase 2)
- PTK2B (protein tyrosine kinase 2 beta)
- RAD17 (RAD17 checkpoint clamp loader component)
- RAP1B (RAP1B, member of RAS oncogene family)
- RAPGEF1 (Rap guanine nucleotide exchange factor 1)
- RASSF1 (Ras association domain family member 1)
- RB1 (RB transcriptional corepressor 1)
- RBBP8 (RB binding protein 8, endonuclease)
- RPA2 (replication protein A2)
- RPS6KB1 (ribosomal protein S6 kinase B1)
- SP1 (Sp1 transcription factor)
- SRC (SRC proto-oncogene, non-receptor tyrosine kinase)
- STAT5A (signal transducer and activator of transcription 5A)
- STK38 (serine/threonine kinase 38)
- STK38L (serine/threonine kinase 38 like)
- TBX2 (T-box transcription factor 2)
- TOPBP1 (DNA topoisomerase II binding protein 1)
- TP53 (tumor protein p53)
- TP73 (tumor protein p73)
- TRIM28 (tripartite motif containing 28)
- YAP1 (Yes1 associated transcriptional regulator)
- ZAP70 (zeta chain of T cell receptor associated protein kinase 70)
- ZBTB4 (zinc finger and BTB domain containing 4)
